Organism: Drosophila melanogaster
Source: Alliance of Genome Resources curated wild-type expression

Genes expressed here (2):
- Gr28a (Gustatory receptor 28a): (third instar larval stage, in situ reporter) PMID:27486388
- Gr93d (Gustatory receptor 93d): (third instar larval stage, in situ reporter) PMID:27486388

Structure: larval posterior pharyngeal gustatory receptor neuron PP5
Gustatory receptor neuron PP5 of the larval posterior pharyngeal sense organ. There is one of these cells per hemisphere and it expresses Gr28a.
Identifier: FBbt:00047444
Synonyms: GRN PP5; larval gustatory receptor neuron of the hypopharyngeal organ PP5
Parent terms: is a larval gustatory receptor neuron of the posterior pharyngeal sense organ
